Organism: Homo sapiens
Source: Harmonizome dataset Reactome Pathways 2024
Set type: pathway
Association: protein-pathway associations from curated pathways
Measurement: association by literature curation

Genes (17):
AMER1 APC AXIN1 CSNK1A1 CTNNB1 FRAT1 FRAT2 GSK3B PPP2CA PPP2CB PPP2R1A PPP2R1B PPP2R5A PPP2R5B PPP2R5C PPP2R5D PPP2R5E

Set: Beta-catenin phosphorylation cascade
Link: https://reactome.org/PathwayBrowser/#/R-HSA-196299
